Organism: Homo sapiens
Source: ChEA3 tissue library, endocrine glands
Content: genes co-expressed with the factor in samples of this tissue

Co-expressed genes (300):
TMBIM6, TET3, TSC1, TRPM7, ASH1L, DDX6, SON, MYSM1, NFAT5, CHD2, UBR4, KDM5C, RP11-767N6.2, DIP2B, ZBTB40, PUM1, HEXB, KDM6A, MXD1, RLF, RBM19, NEMP1, ZNF654, WDR26, ATG14,
ZNF292, TNKS2, QSOX2, TBC1D22B, ATF6, LATS2, CELF1, ATP8A2P2, POU5F1P4, RPL12P24, OVGP1, TEX10, OGA, RP11-45M22.4, NFYA, POU2F1, ZFYVE26, RP11-393I2.2, UBXN7, KYAT1, ADAM20, CCNT1, SCAF8, MAP3K19, RP11-456P18.2,
ZNF207, TET2, AP5Z1, CCNT2, M6PR, CREBRF, AC006539.3, HECTD2, TCF24, SBNO1, SEC61A2, ERBIN, MED13, PHF8, MARK2P8, GPBP1L1, MFAP3, ATP13A3, RBM15, PEA15, ARL8B, SNX8, ATP6V0D1, CHRM4, SKIL,
LAMP1, LZTFL1, ZNF35, IGF2R, GEM, XKR6, FUBP1, FBXO28, KPNA4, ADNP2, ELL, CLTC, RASAL2, RP11-18B3.3, RP11-392O18.2, RNF114, USP32, MED1, KLHL11, ZNF300, ARL5B, AC007279.2, SRP72P2, ZFYVE1, PPT1,
UBN1, RB1CC1, CCDC93, NUFIP2, SMG1, KLHL24, MORC3, ZNF441, SYNJ1, UAP1L1, SART3, HMGB1P14, MEX3C, CTD-2540L5.9, LIN54, PPP1R15A, NEU1, RC3H2, ZSCAN20, ATP6V1C1, UBR5, RNF185, SLC23A1, WDR49, ZBED6,
TMEM38B, CAMSAP2, ATXN1L, ILRUN, LAMP2, BRAF, ANKRD17, ASXL2, SNAPC1, AP004290.1, LGALS8, FBXW7, KIDINS220, LCORL, AC006355.3, CCDC17, DMRTA1, TEAD1, AFTPH, AGFG1, DLX2, CCDC186, CBX5P1, LARP1B, AFF4,
AC004945.1, RP11-46A10.8, FHIP1A, CBL, SACK1G, GBA1, PREPL, ZBTB11, SCYL2, RC3H1, CCDC83, GAPVD1, ATP6V1B2, GBF1, SEC16A, ZNF878, MTND5P26, LEMD3, NUP58, TATDN1P1, SPAG9, ATP6V1H, MTND4P32, CHD8, ANKHD1,
CEP162, RP11-737O24.3, ATF7IP, CTNS, HNRNPK, TRHR, CD164, POU4F3, SIRT1, RP11-14I17.1, PLD6, ZKSCAN8, ZNF317, RAB3GAP2, RP11-18B3.2, PPP2R2A, RP11-397P13.6, RBM27, HMGB1P7, SLC25A44, RP11-635N19.2, PRDX3P3, WASHC4, OGFOD1P1, LHX4,
FREY1, PPRC1, ZNF782, OR2L13, RRAGD, MTCYBP32, RP11-320L11.2, NPTN, KANSL1, REC114, ZSWIM4, ZC3H11A, NPM1P26, SLC3A2, IQCJ, NUTM2E, CREB5, WAC, RBM33, LINGO3, BTBD1, ADAM21, ZNF670, RAPGEF6, AMDHD2,
RP11-417N10.3, DOHH, OSTM1, MEF2A, APOBEC4, LPIN2, ADAM11, MOB1A, MIPEPP1, REST, AMOTL2, RP3-522J7.5, CTBP2P8, ZNF136, SDAD1P1, VPS41, VPS18, KHDC4, FLCN, POU1F1, RPL21P121, MARK2P17, VEZF1, BRWD3, WASHC5,
KRT18P4, LYPD1, RP11-1070B7.3, TAF5, EAF1, BLZF1, IQUB, CLK3P2, SRFBP1, AP004289.1, GCNT7, TFAP2E, INO80, ZNF473, FERP1, SLC35A2, EEF2, TMPRSS15, RELT, CHIC1, NOC3L, HRH1, TUFT1, TP53INP1, UTP20,
VAC14, RP11-157K17.5, SWT1, UBQLN1, TAF2, TNPO2, SPATA25, RP11-536L3.4, GHC-602D8.2, LRRC37A15P, PLAGL2, PSMA2P1, THOC6, RP11-63K6.1, ARHGAP5, PI4K2A, UHMK1, TP53BP1, STX3, RP11-201O14.1, PDC, SENP1, DHX8, HNRNPC, GAD2

Transcription factor: GATAD2B (GATA zinc finger domain containing 2B)
